Organism: Candida tropicalis MYA-3404
Source: Gene Ontology annotations
Aspect: biological process
Evidence codes: IEA electronic annotation

Genes annotated directly: acts upstream of or within, IEA (4):
- CEK1 (mitogen-activated serine/threonine-protein kinase)
- CST20 (mitogen-activated protein kinase kinase kinase kinase)
- DFI1 (Dfi1p)
- HST7 (mitogen-activated protein kinase kinase)

Further genes annotated to more specific terms (7):
- STE4 (G protein subunit beta)
- STE18 (Ste18p)
- STE2 (alpha-factor pheromone receptor)
- HOG1 (mitogen-activated protein kinase)
- FAR1 (cyclin-dependent protein serine/threonine kinase inhibiting protein)
- SKO1 (Sko1p)
- CAG1 (guanine nucleotide-binding protein subunit alpha)

GO term: MAPK cascade
An intracellular protein kinase cascade containing at least a MAP kinase (MAPK). It starts with the activation of a MAP3K, and the consecutive activation of a MPK2K and a MAPK. The cascade can also contain an additional tier: the upstream MAP4K. The kinases in each tier phosphorylate and activate the kinase in the downstream tier to transmit a signal within a cell.
Identifier: GO:0000165
Synonyms: MAP kinase cascade; MAP kinase kinase kinase cascade; MAPK signal transduction; MAPKKK cascade; mitogen-activated protein kinase cascade
Parent terms: is a intracellular signaling cassette
Child terms with annotated genes: stress-activated MAPK cascade (2); pheromone response MAPK cascade (6)
